# apoptosome

Organism: Bos taurus
Source: Gene Ontology annotations
Aspect: cellular component
Evidence codes: IEA electronic annotation

A multisubunit protein complex involved in the signaling phase of the apoptotic process. In mammals it is typically composed of seven Apaf-1 subunits bound to cytochrome c and caspase-9. A similar complex to promote apoptosis is formed from homologous gene products in other eukaryotic organisms.

Genes annotated directly (2):
- APAF1 (apoptotic peptidase activating factor 1): part of, IEA
- CASP9 (caspase 9): part of, IEA

Identifier: GO:0043293
Parent terms: is a protein-containing complex; part of cytosol
